Curated Gene Ontology annotations of one organism
Evidence codes: ISS sequence or structural similarity

host cell cytoplasm (cellular component, GO:0030430)
- P12915 (Genome polyprotein): located in, ISS

host cell nucleus (cellular component, GO:0042025)
- P12915: located in, ISS

positive stranded viral RNA replication (biological process, GO:0039690)
- P12915: involved in, ISS

symbiont-mediated activation of host autophagy (biological process, GO:0039520)
- P12915: involved in, ISS

symbiont-mediated suppression of host mRNA export from nucleus (biological process, GO:0039522)
- P12915: involved in, ISS

symbiont-mediated suppression of host translation initiation (biological process, GO:0039606)
- P12915: involved in, ISS

ribonucleoside triphosphate phosphatase activity (molecular function, GO:0017111)
- P12915: enables, ISS

Organism: Bovine enterovirus strain VG-5-27
